Organism: Danio rerio
Source: Gene Ontology annotations
Aspect: cellular component
Evidence codes: IBA biological aspect of ancestor

Genes annotated directly (2):
- itga11a: part of, IBA
- itga11b: part of, IBA

GO term: integrin alpha11-beta1 complex
An integrin complex that comprises one alpha11 subunit and one beta1 subunit.
Identifier: GO:0034681
Synonyms: alpha11-beta1 integrin complex
Parent terms: is a integrin complex
